# congenital myasthenic syndrome 20

Organism: Rattus norvegicus
Source: Rat Genome Database disease ontology annotations
Evidence codes: ISO sequence orthology

A congenital myasthenic syndrome characterized by autosomal recessive inheritance of severe hypotonia associated with episodic apnea that has material basis in homozygous or compound heterozygous mutation in the SLC5A7 gene on chromosome 2q12.

Genes annotated directly (2):
- Slc22a5 (solute carrier family 22 member 5): ISO from ClinVar PMID:11715001
- Slc5a7 (solute carrier family 5 member 7): ISO from OMIM; ISO from ClinVar PMID:15173594

Identifier: DOID:0110661
Synonyms: CMS20; congenital myasthenic syndrome 20 presynaptic
Parent terms: is a autosomal recessive disease; is a congenital myasthenic syndrome
